# LETMD1

Organism: Homo sapiens
Source: miEAA, miRTarBase mature

microRNAs (44):
- hsa-miR-1229-3p
- hsa-miR-1253
- hsa-miR-129-5p
- hsa-miR-1292-3p
- hsa-miR-1321
- hsa-miR-1538
- hsa-miR-1827
- hsa-miR-342-3p
- hsa-miR-3612
- hsa-miR-3672
- hsa-miR-3922-5p
- hsa-miR-4426
- hsa-miR-4438
- hsa-miR-4537
- hsa-miR-4647
- hsa-miR-4662b
- hsa-miR-4695-5p
- hsa-miR-4735-5p
- hsa-miR-4736
- hsa-miR-4739
- hsa-miR-4745-3p
- hsa-miR-4756-5p
- hsa-miR-4775
- hsa-miR-4794
- hsa-miR-576-3p
- hsa-miR-590-3p
- hsa-miR-650
- hsa-miR-6504-3p
- hsa-miR-664a-5p
- hsa-miR-6746-3p
- hsa-miR-6758-3p
- hsa-miR-6770-5p
- hsa-miR-6789-3p
- hsa-miR-6808-5p
- hsa-miR-6864-3p
- hsa-miR-6869-3p
- hsa-miR-6885-3p
- hsa-miR-6893-5p
- hsa-miR-7106-5p
- hsa-miR-7151-3p
- hsa-miR-7162-5p
- hsa-miR-765
- hsa-miR-877-5p
- hsa-miR-940
